rostral blood island
Danio rerio, ZFIN single-gene phenotypes, by affected structure or process

Hematopoietic tissue derived from the cephalic mesoderm.  Predominantly produces myeloid cells.

Identifier: ZFA:0005029
Synonyms: RBI
Parent terms: is a anatomical entity; is a portion of tissue; part of hematopoietic system
Aspect: zebrafish anatomy

Genes whose perturbation gives this phenotype (7):
- atf3 (activating transcription factor 3): (increased amount) atf3<zf3482/zf3482> ZDB-PUB-200606-7
- dre-mir-731 (microRNA 731): (increased distribution) WT + MO1-dre-mir-731 ZDB-PUB-181127-30
- mafbb (v-maf avian musculoaponeurotic fibrosarcoma oncogene homolog Bb): (decreased distribution) mafbb<zf3556/zf3556> (AB) ZDB-PUB-210407-42
- cebpa (CCAAT enhancer binding protein alpha): (myeloid lineage restricted progenitor cell decreased distribution) cebpa<hkz7/hkz7> ZDB-PUB-161025-44
- csf3r (colony stimulating factor 3 receptor): (neutrophil decreased amount) WT + MO1-csf3r ZDB-PUB-090116-21; (mononuclear phagocyte aggregated) WT + MO1-csf3r ZDB-PUB-090116-21; (neutrophil decreased amount) nz117Tg + MO1-csf3r ZDB-PUB-090116-21; 1 more
- rnf4 (ring finger protein 4): (granulocyte decreased amount) rnf4<rj108/rj108> ZDB-PUB-180418-6
- dre-mir-462 (microRNA 462): (increased distribution) WT + MO1-dre-mir-462 ZDB-PUB-181127-30
